adenosine deaminase activity
Gallus gallus, Gene Ontology annotations

Catalysis of the reaction: adenosine + H2O = inosine + NH4+.

Identifier: GO:0004000
Synonyms: adenosine deaminase reaction
Parent terms: is a hydrolase activity, acting on carbon-nitrogen (but not peptide) bonds, in cyclic amidines; is a deaminase activity
Child terms with annotated genes: tRNA-specific adenosine deaminase activity (6)
Aspect: molecular function
Evidence codes: EXP inferred from experiment; IBA biological aspect of ancestor; IEA electronic annotation; ISS sequence or structural similarity

Genes annotated directly (3):
- ADA (adenosine deaminase): enables, IBA; IEA; ISS
- ADAL (adenosine deaminase like): enables, IBA
- CECR1 (cat eye syndrome chromosome region, candidate 1): enables, EXP PMID:14990221; IEA; IBA

Genes annotated directly: enables, IEA (5):
ADAR, ADARB1, ADARB2, ADAT1, LOC107051715

Further genes annotated to more specific terms (1):
ADAT2
